microRNA: hsa-miR-153-3p
Species: Homo sapiens
Database: DIANA-TarBase v9

Genes raised by the microRNA, by Western Blot (1):
CDH1

Targets supported by HITS-CLIP (650):
A2M, AASDHPPT, ABCD2, ABHD13, ABHD17B, ABR, ACACA, ACP1, ADAM10, ADAM23, ADD2, ADGRB3, ADGRE5, ADGRL1, ADGRL3, ADRB1, AFDN, AFF3, AHCYL2, AKAP8L, ALDH1B1, AMPH, ANGEL1, ANKFY1, ANKHD1,
ANKHD1-EIF4EBP3, ANKIB1, ANKRD12, ANKRD17, ANKRD28, ANKRD40, AP1G2, AP5M1, APLP2, ARAP2, ARF1, ARFGEF1, ARHGAP19, ARHGAP44, ARHGAP5, ARHGEF12, ARHGEF3, ARID2, ARL1, ARL2-SNX15, ARMCX3, ARPP21, ARRDC3, ASAP1, ATP10A,
ATP11A, ATP1B2, ATP1B3, ATRN, ATRNL1, ATXN1L, ATXN7, B3GALT1, B3GNT2, B4GALT6, BAG4, BAMBI, BBX, BCAP31, BCL7A, BDP1, BICD1, BLTP1, BPNT1, BPTF, BRD8, BTAF1, BZW2, C3AR1, C5orf24,
CACNB4, CADM2, CADM3, CALCOCO1, CAMKK2, CAND1, CBL, CCDC158, CCDC30, CCDC47, CCDC88A, CCNT2, CCSER2, CCT8, CD44, CDC37L1, CDV3, CEMIP2, CEP192, CEP350, CERT1, CFL2, CHD1, CHD9, CITED2,
CLASP1, CLNS1A, CLOCK, CMIP, CNR1, COP1, COPB2, COPS4, CPE, CPSF6, CRBN, CREBBP, CRLS1, CRYBG3, CSNK1G1, CSRNP3, CTNNA3, CTNNB1, CUL1, CUL3, CUL4B, CWC22, CYFIP2, CYP4X1, DCC,
DCHS1, DCTN1, DDX19A, DDX25, DENND4C, DGKD, DHX9, DIS3L, DLG1, DLG2, DLG3, DMD, DMXL2, DNAJC6, DNM1L, DNM3, DOK6, DPYSL2, DST, DSTN, DZIP3, EBF1, EDIL3, EEIG1, EFNA3,
EGFR, EHBP1, EIF1AX, EIF3E, EIF3K, EIF4G1, EIF5A2, ELMOD1, ELMOD2, EMC2, ENSG00000259529, ENSG00000260537, ENSG00000266086, ENSG00000269693, ENSG00000285130, ENSG00000285708, ENSG00000285827, ENSG00000286001, ENSG00000286235, ENTREP3, EPG5, EPHA4, EPHA7, ERBB4, ERBIN,
ERG, ETFA, EXT1, FAM131B, FAM171A1, FAR1, FBN1, FBXL4, FBXO33, FBXO45, FBXO9, FBXW11, FCHO2, FGF13, FHL1, FHOD3, FLNA, FLRT2, FNBP1L, FOLH1, FOXO3B, FOXP1, FUT9, FYCO1, FYN,
FZD3, FZD4, GABPB2, GABRA1, GAD1, GALNT7, GATA2, GBA2, GBF1, GFPT1, GIGYF2, GLIPR1L2, GMCL1, GOLGA2, GOLGA7, GOLGA8N, GPM6A, GPM6B, GPN1, GPR137C, GPR158, GPR180, GPR34, GRIA2, GRIK4,
HACD2, HACE1, HADHA, HCFC1, HCN1, HEATR1, HEATR3, HECTD1, HECTD2, HERC1, HERC2, HGF, HNRNPH2, HSP90B1, HTATSF1, HUWE1, HYPK, IARS2, IFFO2, ING1, INO80D, INTS1, IP6K2, IPO9, IRF9,
ITGAV, ITGB8, ITSN1, ITSN2, JAG1, JAK1, KAT2B, KBTBD2, KCNB2, KCNMA1, KCNQ3, KCNQ5, KDM3B, KDM4A, KDM6A, KDM6B, KIF16B, KIF5B, KITLG, KLF12, KLF7, KLF9, KLHL3, KMT2A, KMT2C,
LAMA5, LAMP2, LOC128125822, LPIN2, LPP, LRCH1, LRCH3, LRIG3, LRP12, LRP1B, LRRC4C, LRRC8B, LYSMD2, LYST, MACF1, MACO1, MAGI1, MAP2K4, MARCHF6, MARCHF7, MARK1, MARK3, MAST4, MAT2A, MBNL2,
MCU, MDN1, ME1, MED12, MEF2A, MEF2C, METTL16, MFHAS1, MFN1, MGA, MID2, MMP16, MORF4L1, MRPL3, MRPL42, MTDH, MTF2, MTMR12, MTMR3, MXI1, MYCBP2, MYO18A, MYO5B, NAA25, NAA38,
NAPG, NAV2, NBAS, NCBP1, NCDN, NCOA2, NDFIP1, NDUFB4, NEUROD6, NF1, NIPBL, NMNAT3, NOVA1, NPHP3, NPHP3-ACAD11, NPTXR, NR1D2, NR3C1, NR4A3, NSF, NUAK1, NUP107, NUP58, NUP98, NUS1,
OGFRL1, OPCML, OPRK1, ORC2, OTOF, PACSIN1, PALLD, PAM, PAN3, PAQR3, PARD6B, PCCB, PCDH11X, PCDHA1, PCDHA10, PCDHA11, PCDHA12, PCDHA13, PCDHA2, PCDHA3, PCDHA4, PCDHA5, PCDHA6, PCDHA7, PCDHA8,
PCDHA9, PCDHAC1, PCDHAC2, PCF11, PCGF5, PDE1A, PDE4B, PDPR, PEAK1, PEG3, PELI1, PFKFB2, PFKL, PGM1, PHC3, PHF3, PHF6, PHF8, PHIP, PHYHIPL, PIGP, PIK3R1, PIP5K1C, PKM, PKN2,
PLA1A, PLAA, PLCE1, PLEKHA3, PLEKHA5, PLPPR5, PLRG1, POLK, POLR2B, POLR3D, POPDC3, POU6F2, PPFIA1, PPIL4, PPIP5K2, PPM1A, PPM1L, PPP2CB, PPP2R2A, PRDM16, PRDM2, PRKAA1, PRKACB, PRR3, PRRC2C,
PSAP, PSMD1, PTBP3, PTEN, PTGES3, PTP4A2, PTPRB, PTPRD, PTPRZ1, PXK, PYGB, QARS1, QKI, QSER1, RAB3GAP1, RAB3IP, RAP1GDS1, RASA1, RASGRF2, RASGRP1, RBBP6, RBM10, RBMS3, RC3H2, RCAN2,
RCN2, RCOR1, RELCH, RELN, REPS1, RETREG1, RETREG2, RGS7BP, RIC1, RICTOR, RIMS1, RNF13, RNF139, RNF152, RNF216, RNF24, RNF26, ROBO2, RPAP2, RPS6KA5, RSC1A1, RSF1, RUFY3, RUNX1T1, RWDD1,
RYR2, SAR1A, SATB1, SBNO1, SC5D, SCAMP1, SCN3A, SDC2, SDCBP, SDHA, SEC22A, SEC24A, SELENOO, SETBP1, SF3B1, SFXN5, SGCZ, SGIP1, SGTB, SH3GLB1, SHANK2, SLC12A5, SLC16A7, SLC22A3, SLC25A20,
SLC25A46, SLC26A2, SLC29A1, SLC2A12, SLC35F1, SLC44A5, SLC4A7, SLC6A17, SLC7A14, SLC9A6, SMG1, SMIM13, SMOC1, SNX14, SNX15, SORBS1, SORL1, SORT1, SOSTDC1, SOX11, SOX2, SPHK2, SPPL2A, SPTBN4, SRSF1,
SSBP2, SSBP3, STAM, STARD13, STAU2, STK38L, STK39, STRBP, STX1B, STXBP1, STXBP5, STYX, SUN1, SUZ12, SVEP1, SYNGAP1, SYT1, TAFA1, TAGLN3, TAOK1, TBC1D15, TBC1D23, TBR1, TCP1, TDP2,
TDRD3, TIA1, TIMM23, TIMP3, TM4SF18, TM9SF4, TMBIM6, TMED8, TMED9, TMEM135, TMEM14A, TMEM168, TMEM178B, TMEM192, TNRC6B, TNRC6C, TOE1, TOMM70, TP53INP2, TRAK2, TRIM32, TRIM45, TRIO, TRMU, TRPC1,
TRPM3, TSPAN3, TSPYL2, TSPYL4, TSPYL5, TTC21B, TTLL7, TUG1, TXNRD1, TYW5, UBA2, UBAP2L, UBE2E2, UBE2K, UBE2O, UBE2Q1, UBE3A, UBE3B, UBE4B, UBR3, UBR4, UBTF, UHMK1, UIMC1, UNC13A,
UNC13B, UNC5A, UNC5D, UNC80, USP11, USP20, USP31, USP32, USP38, USP4, USP47, USP9X, USP9Y, UTP20, VIRMA, VLDLR, VPS13C, VPS4B, VPS50, VWA5B2, VWCE, WIPF2, WNK3, XPO6, XYLT1,
YAF2, YARS1, YIPF2, YIPF3, YOD1, ZBED8, ZBTB16, ZBTB18, ZBTB20, ZC3H12B, ZFR, ZMIZ1, ZNF146, ZNF148, ZNF292, ZNF385B, ZNF407, ZNF462, ZNF521, ZNF536, ZNF564, ZNF605, ZNF644, ZNRF2, ZRANB3

Targets supported by HITS-CLIP, Luciferase Reporter Assay, Western Blot, qPCR (2):
BSN, NFE2L2

Targets supported by HITS-CLIP, PAR-CLIP (45):
ACTN4, AKIRIN1, ARFGEF3, ASH1L, ATG2B, ATL2, ATP2A2, ATP5F1B, BCL11B, BMPR2, BTG2, CLTC, CNOT1, CPEB2, CPEB4, DDI2, EXOC5, FAM168B, FUS, G3BP2, GFPT2, GMPS, GNAI3, GRAMD2B, GRB2,
HIPK3, IARS1, KAT6A, KLHL24, KPNA5, MAP1B, MED7, MYO5A, NFAT5, NRXN3, NUCKS1, PCMT1, PPTC7, PURA, RAP2C, SESN3, SOX4, SRSF10, SSH2, TBL1XR1

Targets supported by HITS-CLIP, qPCR (1):
SYT4

Targets supported by Luciferase Reporter Assay (3):
MCL1, PCLO, TET2

Targets supported by Luciferase Reporter Assay, Western Blot (3):
- AKT1 (AKT serine/threonine kinase 1)
- SNAI1 (snail family transcriptional repressor 1)
- ZEB2 (zinc finger E-box binding homeobox 2)

Targets supported by Luciferase Reporter Assay, Western Blot, qPCR (1):
- SNCA (synuclein alpha)

Targets supported by PAR-CLIP (166):
KMT2B, GRPEL2, JMY, RO60, TMEM184C, ANP32E, RAB5C, ADO, ANKS1A, RBM12, MYCBP, EP300, SMAD5, RPS9, FMNL2, BAIAP2L1, FAM216A, CLCN3, COX7B, SACS, ARPC2, GTF2A2, RAB8B, ATP6V1A, TMED10,
KLHL23, BRD2, HOOK3, WNK1, HMGA2, PITX1, SIK2, UBXN7, SRP19, ABCA1, PROSER1, SPTA1, MLF1, AFF4, SPTBN1, CXCL5, ITPRID2, ITM2B, AGO1, UBTD2, CD2AP, CDC27, KIAA0930, SLAIN2, SRP68,
ARK2N, FBXO3, PHF13, CELF1, SP3, NCOA1, PUS7, ESF1, CPSF3, MUS81, SIX4, UBXN1, EID2B, BRAF, TVP23B, TOB1, MESD, GAL, TSLIG3B, LONRF1, PRPS1, FPGS, TRIM71, LRP2, CREB5,
LINS1, TSC22D1, GHR, RGMB, KRT10, VANGL1, RABEP1, GPBP1L1, LHFPL2, ZNF616, AP1M1, IRX2, KCTD10, ZFC3H1, DUSP5, SGK3, SERTAD3, PSMC4, MFNG, MT-ND5, ANKRD11, NUFIP2, TMEM63A, CLPP, TACC1,
YIPF5, SLC4A8, ARPP19, AGO3, CTTN, ITPR2, MDM2, LEMD3, ZNF281, RLF, SBK1, DNAJB9, LYSET, TES, EVI5, DIAPH3, DDX6, PDS5B, ROR1, SHISA6, BCL11A, COA7, TUBGCP4, DDX39A, FTH1,
PSMA2, LATS2, SOCS5, MRFAP1, BAZ2A, EMG1, HNRNPK, VMA21, LARP4, SYAP1, RSBN1, CDC6, AZIN1, PHF10, CCNY, SLC9A7, KYAT3, FLII, TULP4, SF3B4, AEBP2, E2F7, GNB1, LDHB, PRPS1L1,
ABHD17C, CSE1L, SPATS2, MITF, HMGCS1, LCT, MMP24OS, B4GALT5, TRIM4, KMT2D, KIAA1191, ACOT8, DCUN1D1, NETO2, ATP10B, SYNGR2

Targets supported by PAR-CLIP, qCLASH (1):
DDIT4

Targets supported by Western Blot (1):
VIM

Targets supported by Western Blot, qPCR (1):
- SNAP25 (synaptosome associated protein 25)
